METHYSTICIN
Homo sapiens, Probes & Drugs

Targets (5):
- TSHR (thyroid stimulating hormone receptor): biochemical pActivity 4.4
- ALDH1A1 (aldehyde dehydrogenase 1 family member A1): biochemical pActivity 4.6
- TP53 (tumor protein p53): biochemical pActivity 4.9
- CYP3A4 (cytochrome P450 family 3 subfamily A member 4): biochemical pActivity 5.6
- RORC (RAR related orphan receptor C): biochemical pActivity 6.9
